Psoriasis Vulgaris
Homo sapiens, Enrichr library GeDiPNet 2023

Set type: genes associated with a disease
Resource: http://gedipnet.bicnirrh.res.in/

Genes (28):
- BHLHE40-AS1 (BHLHE40 antisense RNA 1)
- CAMK2G (calcium/calmodulin dependent protein kinase II gamma)
- CDKAL1 (CDKAL1 threonylcarbamoyladenosine tRNA methylthiotransferase)
- ERAP1 (endoplasmic reticulum aminopeptidase 1)
- ETS1 (ETS proto-oncogene 1, transcription factor)
- HLA-B (major histocompatibility complex, class I, B)
- IL13 (interleukin 13)
- KCNH7 (potassium voltage-gated channel subfamily H member 7)
- LINC02571 (long independently transcribed non-coding RNA 2571)
- MUC22 (mucin 22)
- NOS2 (nitric oxide synthase 2)
- PLCL2 (phospholipase C like 2)
- QTRT1 (queuine tRNA-ribosyltransferase catalytic subunit 1)
- RDUR (RIG-I dependent antiviral response regulator RNA)
- RDX (radixin)
- REL-DT (REL divergent transcript)
- RMI2 (RecQ mediated genome instability 2)
- RNF114 (ring finger protein 114)
- STAT2 (signal transducer and activator of transcription 2)
- STX1B (syntaxin 1B)
- TH2LCRR (T helper type 2 locus control region associated RNA)
- TNFAIP3 (TNF alpha induced protein 3)
- TNIP1 (TNFAIP3 interacting protein 1)
- TRAF3IP2 (TRAF3 interacting protein 2)
- TRAF3IP2-AS1 (TRAF3IP2 antisense RNA 1)
- TYK2 (tyrosine kinase 2)
- UBE2L3 (ubiquitin conjugating enzyme E2 L3)
- ZMIZ1 (zinc finger MIZ-type containing 1)
